Disease: geleophysic dysplasia 2
Species: Rattus norvegicus
Database: Alliance of Genome Resources disease annotations
Description: A geleophysic dysplasia that has material basis in heterozygous mutation in exon 41 or 42 of the FBN1 gene on chromosome 15q21.1.
Identifier: DOID:0111726
Synonyms: GPHYSD2
Parent terms: is a autosomal dominant disease; is a geleophysic dysplasia
Evidence codes: IEA electronic annotation

Associated genes (1):
- Fbn1 (fibrillin 1): implicated via orthology, IEA based on FBN1 (Hsa)
